Gene set: RAD21
Species: Homo sapiens
Database: Harmonizome dataset MSigDB Cancer Gene Co-expression Modules
Description: RAD21 homolog (S. pombe). The protein encoded by this gene is highly similar to the gene product of Schizosaccharomyces pombe rad21, a gene involved in the repair of DNA double-strand breaks, as well as in chromatid cohesion during mitosis. This protein is a nuclear phospho-protein, which becomes hyperphosphorylated in cell cycle M phase. The highly regulated association of this protein with mitotic chromatin specifically at the centromere region suggests its role in sister chromatid cohesion in mitotic cells. [provided by RefSeq, Jul 2008] (NCBI Entrez Gene Database, 5885)
Link: http://www.broadinstitute.org/gsea/msigdb/cards/MORF_RAD21
Set type: co-expressed gene
Association: gene-gene associations by co-expression of genes across collections of microarray samples
Measurement: gene expression by microarray or RNA-seq

Genes (205):
ANP32B, AP3S1, APEX1, ARCN1, ATP5F1C, ATP5MF, ATP5PF, BANF1, BCAP31, BCLAF1, BUD31, BZW1, C1QBP, C6orf62, CANX, CBX3, CCT2, CFDP1, CNBP, CNIH1, COA1, COIL, COPB1, COPS5, COX4I1,
COX5A, COX6A1, COX6C, COX7A2L, COX7B, CSNK2B, CTCF, CUL1, CUX1, CYC1, DARS1, DCTN2, DDX5, DEK, DLD, DNPEP, DPM1, DRG1, DYRK1A, EBAG9, EEF1D, EIF3C, EIF4G2, EIF4H, ELOC,
ENSA, ETFA, FAM120A, FAM20B, FBXW11, G3BP1, GATD3, GDI2, GMFB, H2AZ1, HAT1, HCFC1, HDAC2, HMGN1, HNRNPA1, HNRNPA2B1, HNRNPA3, HNRNPAB, HNRNPC, HNRNPM, HNRNPU, HPRT1, HSP90AA1, HSPA8, HSPA9,
HTATSF1, IFRD1, IFT25, IK, ILF2, ILF3, IST1, KARS1, KBTBD2, KHDRBS1, KIF2A, KPNA2, LRPPRC, LSM3, LYPLA1, MAML1, MAZ, MBD4, MDH1, METAP1, MORF4L2, MRPL9, MSH2, MTA1, MTDH,
MYL12B, NACA, NAE1, NAP1L1, NDUFA5, NDUFS1, NDUFS3, NONO, NUCLEOLIN, PARK7, PCBP1, PCLAF, PCNA, PDCD6, POLE3, POLR2G, POLR2I, PPP1CA, PPP1R7, PPP2CA, PRKAR1A, PRMT1, PRPSAP1, PSMA2, PSMA4,
PSMB2, PSMB4, PSMB7, PSMC1, PSMC2, PSMC6, PSMD11, PSMD7, PSMD8, PUF60, RAB1A, RAC1, RAD21, RAD23B, RAN, RBL2, RBMX, RHEB, RPA1, RPL36AL, SDHA, SEC13, SEC61G, SEM1, SET,
SF3B2, SHMT1, SKP1, SLC25A3, SMARCD2, SMG7, SMNDC1, SNRNP200, SNRPE, SNRPG, SOD1, SP3, SPCS2, SRP14, SRP19, SRP9, SRSF2, SRSF4, SRSF9, SSBP1, STARD7, STOML2, SUMO1, SUMO2, SUMO3,
SYNCRIP, SYPL1, TAF11, TBCA, TCEA1, TCP1, TIAL1, TMBIM6, TMED2, TOP1P2, TPGS2, TPR, TRA2B, TUG1, U2AF1, UBA2, UBAP2L, UBE2E1, UBE2L3, UBR5, UQCRB, UQCRC2, USP1, UTP18, WAPL,
WIPI2, YWHAB, YWHAQ, YWHAZ, ZZZ3
